Organism: Homo sapiens
Source: Harmonizome dataset GO Biological Process Annotations
Set type: biological process
Association: gene-biological process associations from curated gene annotations
Measurement: association by literature curation

Genes (37):
- ACTN2 (actinin alpha 2)
- ADRA2A (adrenoceptor alpha 2A)
- ANK3 (ankyrin 3)
- ANO9 (anoctamin 9)
- ATP1A2 (ATPase Na+/K+ transporting subunit alpha 2)
- CAB39 (calcium binding protein 39)
- CABP1 (calcium binding protein 1)
- CAMK2D (calcium/calmodulin dependent protein kinase II delta)
- CASQ2 (calsequestrin 2)
- CAV3 (caveolin 3)
- CLIC2 (CLIC family member 2)
- CRHR1 (corticotropin releasing hormone receptor 1)
- DRD2 (dopamine receptor D2)
- DRD3 (dopamine receptor D3)
- DRD4 (dopamine receptor D4)
- EPO (erythropoietin)
- FGF12 (fibroblast growth factor 12)
- FKBP1A (FKBP prolyl isomerase 1A)
- FKBP1B (FKBP prolyl isomerase 1B)
- GNB5 (G protein subunit beta 5)
- GSTM2 (glutathione S-transferase mu 2)
- GSTO1 (glutathione S-transferase omega 1)
- KCNRG (potassium channel regulator)
- MMP9 (matrix metallopeptidase 9)
- NEDD4L (NEDD4 like E3 ubiquitin protein ligase)
- NHERF1 (NHERF family PDZ scaffold protein 1)
- OXSR1 (oxidative stress responsive kinase 1)
- PKD2 (polycystin 2, transient receptor potential cation channel)
- PLN (phospholamban)
- PRKCE (protein kinase C epsilon)
- RNF207 (ring finger protein 207)
- SLN (sarcolipin)
- SRI (sorcin)
- STK39 (serine/threonine kinase 39)
- TCAF2 (TRPM8 channel associated factor 2)
- TLR9 (toll like receptor 9)
- TRDN (triadin)

Set: negative regulation of ion transmembrane transporter activity
Any process that stops or reduces the activity of an ion transporter. (Gene Ontology, GO_0032413)
Link: http://amigo.geneontology.org/amigo/term/GO:0032413
